Organism: Homo sapiens
Source: Rat Genome Database disease ontology annotations
Evidence codes: EXP inferred from experiment; IAGP association of genotype and phenotype; IDA direct assay; IEP expression pattern; ISO sequence orthology

Genes annotated directly (142):
- ABCC8 (ATP binding cassette subfamily C member 8): ISO PMID:21907492
- ABCC9 (ATP binding cassette subfamily C member 9): ISO PMID:21907492
- ADRB2 (adrenoceptor beta 2): treatment, ISO PMID:19912227
- AGT (angiotensinogen): ISO PMID:20886512
- AKAP12 (A-kinase anchoring protein 12): ISO PMID:19937403
- AMIGO3 (adhesion molecule with Ig like domain 3): ISO PMID:23613963
- APOA1 (apolipoprotein A1): ISO PMID:2493483
- APOE (apolipoprotein E): ISO PMID:2493483
- BDKRB1 (bradykinin receptor B1): ISO PMID:18182225
- BDKRB2 (bradykinin receptor B2): ISO PMID:18182225
- BDNF (brain derived neurotrophic factor): ISO PMID:22309829 | treatment, ISO PMID:24388817
- C3 (complement C3): ISO PMID:1799436; ISO PMID:18052971
- CACNA1D (calcium voltage-gated channel subunit alpha1 D): ISO PMID:16026470
- CACNA1H (calcium voltage-gated channel subunit alpha1 H): ISO PMID:22972512
- CACNA1I (calcium voltage-gated channel subunit alpha1 I): ISO PMID:22972512
- CALCA (calcitonin related polypeptide alpha): EXP from CTD PMID:19852068
- CAPN1 (calpain 1): ISO PMID:24745757
- CAPN2 (calpain 2): ISO PMID:24745757
- CASP12 (caspase 12 (gene/pseudogene)): ISO PMID:29659443
- CASP3 (caspase 3): ISO PMID:29659443
- CASP7 (caspase 7): ISO PMID:29659443
- CASP8 (caspase 8): ISO PMID:29659443
- CAT (catalase): ISO PMID:19675389
- CAV1 (caveolin 1): ISO PMID:21795534
- CCL2 (C-C motif chemokine ligand 2): ISO PMID:19059387; ISO PMID:22564672
- CCL5 (C-C motif chemokine ligand 5): ISO PMID:19152028
- CCR2 (C-C motif chemokine receptor 2): ISO PMID:24907405
- CDKN1B (cyclin dependent kinase inhibitor 1B): ISO PMID:21959983
- CERS2 (ceramide synthase 2): ISO PMID:22393241
- CNR2 (cannabinoid receptor 2): treatment, ISO PMID:19345493
- CRCP (CGRP receptor component): ISO PMID:12895509
- CREB1 (cAMP responsive element binding protein 1): ISO PMID:19918364 | treatment, ISO PMID:33596416
- CRH (corticotropin releasing hormone): ISO PMID:21684787
- CRLF2 (cytokine receptor like factor 2): ISO PMID:34281158
- CX3CR1 (C-X3-C motif chemokine receptor 1): ISO PMID:15341587; ISO PMID:20524966 | treatment, ISO PMID:20921832
- CYP11A1 (cytochrome P450 family 11 subfamily A member 1): ISO PMID:16632873
- CYP17A1 (cytochrome P450 family 17 subfamily A member 1): ISO PMID:17720801
- DBN1 (drebrin 1): ISO PMID:11578820
- DNMT3A (DNA methyltransferase 3 alpha): ISO PMID:22031875
- ELAVL4 (ELAV like RNA binding protein 4): ISO PMID:12957493
- FAS (Fas cell surface death receptor): ISO PMID:29970988
- FGFR1 (fibroblast growth factor receptor 1): ISO PMID:8971765
- FTO (FTO alpha-ketoglutarate dependent dioxygenase): ISO PMID:33829413; ISO PMID:36545239
- FUBP1 (far upstream element binding protein 1): ISO PMID:23939805
- GC (GC vitamin D binding protein): IEP PMID:15509515
- GCH1 (GTP cyclohydrolase 1): ISO PMID:23515624
- GDNF (glial cell derived neurotrophic factor): ISO PMID:10852218
- GFRA1 (GDNF family receptor alpha 1): ISO PMID:20533358
- GFRA3 (GDNF family receptor alpha 3): ISO PMID:10852218
- GPX3 (glutathione peroxidase 3): treatment, ISO PMID:28508406
- GRIN1 (glutamate ionotropic receptor NMDA type subunit 1): ISO PMID:26656067
- GRIN2B (glutamate ionotropic receptor NMDA type subunit 2B): ISO PMID:26656067
- GSK3B (glycogen synthase kinase 3 beta): ISO PMID:27125978
- HGF (hepatocyte growth factor): treatment, IDA PMID:18941443
- HMGB1 (high mobility group box 1): treatment, ISO PMID:23991202
- HMOX1 (heme oxygenase 1): treatment, ISO PMID:23224421
- HRH3 (histamine receptor H3): ISO PMID:17350523
- HSD3B1 (hydroxy-delta-5-steroid dehydrogenase, 3 beta- and steroid delta-isomerase 1): ISO PMID:12648755
- HSD3B2 (hydroxy-delta-5-steroid dehydrogenase, 3 beta- and steroid delta-isomerase 2): ISO PMID:12648755
- HSPA1A (heat shock protein family A (Hsp70) member 1A): ISO PMID:31807058
- HSPA1B (heat shock protein family A (Hsp70) member 1B): ISO PMID:31807058
- ICAM1 (intercellular adhesion molecule 1): ISO PMID:20546684
- IL10 (interleukin 10): treatment, ISO PMID:22173123; ISO PMID:22889616
- IL1B (interleukin 1 beta): treatment, ISO PMID:22173123
- IL1RN (interleukin 1 receptor antagonist): IDA PMID:12574433
- IL6 (interleukin 6): ISO PMID:20519054
- IL6R (interleukin 6 receptor): ISO PMID:20519054
- JAK1 (Janus kinase 1): ISO PMID:32012267
- JAM3 (junctional adhesion molecule 3): ISO PMID:22950044
- JUN (Jun proto-oncogene, AP-1 transcription factor subunit): ISO PMID:8583508
- KARS1 (lysyl-tRNA synthetase 1): ISO PMID:25467976
- KCNC4 (potassium voltage-gated channel subfamily C member 4): ISO PMID:17855600
- KCNJ11 (potassium inwardly rectifying channel subfamily J member 11): ISO PMID:17108688
- KCNJ8 (potassium inwardly rectifying channel subfamily J member 8): ISO PMID:21907492
- LAMP2 (lysosome associated membrane protein 2): treatment, ISO PMID:30015858
- LRP1 (LDL receptor related protein 1): ISO PMID:26656067 | treatment, IDA PMID:18060043
- MAG (myelin associated glycoprotein): treatment, ISO PMID:17705198
- MAP2 (microtubule associated protein 2): ISO PMID:21933624
- MC4R (melanocortin 4 receptor): ISO PMID:21985621
- MIR182 (microRNA 182): ISO PMID:22917588
- MIR21 (microRNA 21): ISO PMID:25484256
- MIR221 (microRNA 221): ISO PMID:22393241
- MIR222 (microRNA 222): ISO PMID:22393241; ISO PMID:25484256
- MIR381 (microRNA 381): ISO PMID:30142543
- MIR96 (microRNA 96): ISO PMID:24234845
- MMP9 (matrix metallopeptidase 9): treatment, ISO PMID:25172308
- MPZ (myelin protein zero): treatment, ISO PMID:23545781
- MTOR (mechanistic target of rapamycin kinase): ISO PMID:20452291
- MYH4 (myosin heavy chain 4): treatment, ISO PMID:14973145
- NEFH (neurofilament heavy chain): ISO PMID:3135913 | treatment, ISO PMID:12445968
- NEFL (neurofilament light chain): ISO PMID:12445968; ISO PMID:12638730; ISO PMID:3135913
- NEFM (neurofilament medium chain): ISO PMID:12638730; ISO PMID:3135913 | treatment, ISO PMID:12445968
- NF1 (neurofibromin 1): ISO PMID:8847098
- NFKBIA (NFKB inhibitor alpha): treatment, ISO PMID:18938092
- NGF (nerve growth factor): ISO PMID:32652504 | treatment, ISO PMID:22776032
- NGFR (nerve growth factor receptor): ISO PMID:17576803; ISO PMID:23138653
- NLGN2 (neuroligin 2): ISO PMID:17492651
- NLGN3 (neuroligin 3): ISO PMID:17492651
- NMNAT1 (nicotinamide nucleotide adenylyltransferase 1): ISO PMID:16914673
- NOS1AP (nitric oxide synthase 1 adaptor protein): ISO PMID:17768032
- NRG1 (neuregulin 1): treatment, ISO PMID:20957456
- NTS (neurotensin): ISO PMID:8518953
- OPRL1 (opioid related nociceptin receptor 1): ISO PMID:15862535
- OPRM1 (opioid receptor mu 1): ISO PMID:26917724; ISO PMID:31836522
- PCNA (proliferating cell nuclear antigen): ISO PMID:23014974
- PCSK5 (proprotein convertase subtilisin/kexin type 5): ISO PMID:9729404
- PDGFRA (platelet derived growth factor receptor alpha): ISO PMID:19909480
- PDGFRB (platelet derived growth factor receptor beta): ISO PMID:19909480
- PLAT (plasminogen activator, tissue type): ISO PMID:18716863
- PLAU (plasminogen activator, urokinase): ISO PMID:18716863 | treatment, ISO PMID:21151668
- PMP22 (peripheral myelin protein 22): ISO PMID:1556154
- PPARGC1A (PPARG coactivator 1 alpha): ISO PMID:22996345
- PTAFR (platelet activating factor receptor): ISO PMID:22296727
- PTN (pleiotrophin): ISO PMID:18365878
- QARS1 (glutaminyl-tRNA synthetase 1): ISO PMID:25467976
- RAN (RAN, member RAS oncogene family): ISO PMID:18667152
- RANBP1 (RAN binding protein 1): ISO PMID:18667152
- RANGAP1 (Ran GTPase activating protein 1): ISO PMID:18667152
- RARA (retinoic acid receptor alpha): EXP from CTD PMID:16782282
- RARB (retinoic acid receptor beta): EXP from CTD PMID:16782282
- RCHY1 (ring finger and CHY zinc finger domain containing 1): ISO PMID:21959983
- REG3A (regenerating family member 3 alpha): ISO PMID:21561713
- RGMA (repulsive guidance molecule BMP co-receptor a): ISO PMID:16863689
- RPSA (ribosomal protein SA): ISO PMID:19196078
- RUNX1 (RUNX family transcription factor 1): ISO PMID:22216140
- RXRA (retinoid X receptor alpha): EXP from CTD PMID:16782282
- SCN10A (sodium voltage-gated channel alpha subunit 10): ISO PMID:21965668
- SERPINE1 (serpin family E member 1): treatment, ISO PMID:25967608
- SERPINF1 (serpin family F member 1): treatment, IDA PMID:10441236
- SIGMAR1 (sigma receptor chaperone 1): treatment, ISO PMID:36373991
- SLC17A7 (solute carrier family 17 member 7): ISO PMID:23835161
- SLC17A8 (solute carrier family 17 member 8): ISO PMID:23835161
- SNW1 (SNW domain containing 1): ISO PMID:23389663
- SOD1 (superoxide dismutase 1): severity, IAGP PMID:21489258 | treatment, ISO PMID:15707675
- TIMP3 (TIMP metallopeptidase inhibitor 3): ISO PMID:25484256
- TLR2 (toll like receptor 2): ISO PMID:21125644
- TLR4 (toll like receptor 4): ISO PMID:18615568; ISO PMID:22173123
- TNF (tumor necrosis factor): treatment, ISO PMID:22173123
- TNFRSF1A (TNF receptor superfamily member 1A): ISO PMID:11240015; ISO PMID:9582261
- TNFRSF1B (TNF receptor superfamily member 1B): ISO PMID:11240015
- TRPV1 (transient receptor potential cation channel subfamily V member 1): ISO PMID:22108615 | treatment, ISO PMID:15837818; ISO PMID:29768956
- TSLP (thymic stromal lymphopoietin): ISO PMID:34281158

Further genes annotated to more specific terms (1):
- BLOC1S2 (biogenesis of lysosomal organelles complex 1 subunit 2)

Disease: sciatic neuropathy
Disease or damage involving the SCIATIC NERVE, which divides into the PERONEAL NERVE and TIBIAL NERVE (see also PERONEAL NEUROPATHIES and TIBIAL NEUROPATHY). Clinical manifestations may include SCIATICA or pain localized to the hip, PARESIS or PARALYSIS of posterior thigh muscles and muscles innervated by the peroneal and tibial nerves, and sensory loss involving the lateral and posterior thigh, posterior and lateral leg, and sole of the foot. The sciatic nerve may be affected by trauma; ISCHEMIA; COLLAGEN DISEASES; and other conditions. (From Adams et al., Principles of Neurology, 6th ed, p1363)
Identifier: DOID:11446
Synonyms: Sciatic Nerve Disease; sciatic nerve diseases; Sciatic Nerve Injuries; Sciatic Nerve Injury; Sciatic Nerve Neuralgia-Neuritis; Sciatic Nerve Palsies
Parent terms: is a lesion of sciatic nerve
Child terms with annotated genes: Sciatica (2)
